# protein localization to organelle (GO:0033365)

Organism: Caenorhabditis elegans
Source: WormEnrichr library GO Biological Process GeneRIF Predicted zscore
Set type: genes predicted for the term from their co-expression with genes already linked to it

Genes (200):
max-1, F26F12.3, dgk-1, daf-4, magi-1, cest-19, F32B5.7, jnk-1, twk-2, rbf-1, ncam-1, dsh-1, mig-39, K05F1.6, unc-73, ccb-1, ceh-6, sea-2, egl-19, lron-11, gei-8, vab-1, gpa-7, plx-2, unc-53,
fmil-1, syg-1, Y64G10A.7, sup-37, dlg-1, set-19, apa-2, pis-1, ptl-1, fmi-1, grk-1, R04E5.8, ckr-2, pitp-1, C29H12.6, pac-1, shn-1, unc-103, B0198.3, egl-27, din-1, lin-17, ptp-3, let-526, T28D6.4,
che-3, dys-1, dgk-3, aat-3, hda-4, ldb-1, lin-14, unc-41, trp-2, H10E21.5, cls-3, ddr-1, nsy-1, miz-1, F07C6.4, zag-1, sad-1, sipa-1, nca-2, unc-44, bug-1, kpc-1, unc-16, zfp-1, gfrl-1,
daf-1, mig-38, toe-4, hif-1, plc-1, egl-30, ten-1, unc-33, rig-1, daf-3, slo-1, Y39G10AR.11, unc-10, anoh-2, DH11.5, T04C9.1, K10C3.4, afd-1, qui-1, dyn-1, rpi-2, F46H5.4, frm-3, unc-9, syd-2,
cnt-2, cdh-1, unc-51, vab-15, nrx-1, crb-1, tbc-8, rpm-1, dpy-21, wdfy-3, F28E10.1, lit-1, set-16, Y54G2A.26, nhl-3, chd-7, unc-18, syd-1, rgs-1, cpna-5, lrp-2, lad-2, efn-4, ptp-1, mfsd-6,
egl-2, dep-1, cla-1, zoo-1, toca-1, cfi-1, gpb-1, aex-3, dip-2, W06H8.6, gogo-1, K09F5.6, elks-1, ztf-6, jph-1, Y67D8C.9, jmjd-3.1, jip-1, zfh-2, spc-1, mapk-15, F52G3.1, hmr-1, cbp-1, F54C8.6,
unc-2, F10E7.9, W03G11.4, unc-34, daf-5, unc-79, bam-2, fln-2, rgs-6, unc-13, pqn-41, ckk-1, myrf-2, daf-19, unc-70, vps-50, jac-1, madd-2, M02E1.1, Y43F8C.3, lrch-1, klc-2, rimb-1, tol-1, sma-9,
lst-6, egl-10, gbb-1, F33G12.6, scd-1, hst-3.2, ZK287.1, mpz-1, snx-27, syg-2, dmsr-8, unc-26, ilcr-1, ctbp-1, unc-80, lin-59, olrn-1, trk-1, ddr-2, baz-2, plx-1, cam-1, inx-1, nlr-1, sax-3
